Panel: Congenital Myasthenia
Species: Homo sapiens
Database: PanelApp Australia gene panels (green: diagnostic grade; amber: borderline; red: low evidence)
Description: This panel was created by merging the Congenital Myasthenia panels developed by the Royal Melbourne Hospital and by the Victorian Clinical Genetics Services. This panel has been compared against the Genomics England 'Congenital myasthenic syndrome' panel V2.2, with all discrepancies resolved and reciprocal provided to Genomics England.
Parent terms: is a Neurology and neurodevelopmental disorders

Genes on the panel (37):
- LAMA5 (laminin subunit alpha 5): red, (biallelic; Presynaptic congenital myasthenic syndrome) PMID:28544784 PMID:29377152
- PURA (purine rich element binding protein A): green, (monoallelic; Neurodevelopmental disorder with neonatal respiratory insufficiency, hypotonia, and feeding difficulties (OMIM 616158)) PMID:36768582
- VAMP1 (vesicle associated membrane protein 1): green, (biallelic; presynaptic CMS; Myasthenic syndrome, congenital, 25, MIM# 618323) PMID:28168212 PMID:28253535
- ALG2 (ALG2 alpha-1,3/1,6-mannosyltransferase): green, (biallelic; Myasthenic syndrome, congenital, 14, with tubular aggregates, 616228) PMID:23404334 PMID:24461433
- MYO9A (myosin IXA): amber, (biallelic; Congenital myasthenic syndrome 24, presynaptic 618198) PMID:26752647 PMID:27259756
- DOK7 (docking protein 7): green, (biallelic; Myasthenic syndrome, congenital, 10, 254300; Myasthenia, limb-girdle, familial) PMID:16917026 PMID:18626973
- GMPPB (GDP-mannose pyrophosphorylase B): green, (biallelic; Muscular dystrophy-dystroglycanopathy (limb-girdle), type C, 14 with features of congenital myasthenic syndrome)
- LRP4 (LDL receptor related protein 4): green, (biallelic; Myasthenic syndrome, congenital, 17, 616304) PMID:24234652 PMID:26052878
- CHRNA1 (cholinergic receptor nicotinic alpha 1 subunit): green, (both monoallelic and biallelic; Myasthenic syndrome, congenital, 1B, fast-channel, 608930; Myasthenic syndrome, congenital, 1A, slow-channel, 601462) PMID:26910802 PMID:10195214
- ALG14 (ALG14 UDP-N-acetylglucosaminyltransferase subunit): green, (biallelic; Myasthenic syndrome, congenital, 15, without tubular aggregates 616227; Intellectual developmental disorder with epilepsy, behavioral abnormalities, and coarse )
- CHRNG (cholinergic receptor nicotinic gamma subunit): green, (biallelic; Multiple pterygium syndrome, lethal type, MIM# 253290; fetal akinesia deformation sequence syndrome/FADS) PMID:22167768
- PLEC (plectin): green, (biallelic; epidermolysis bullosa; congenital myasthenic syndrome) PMID:31509265 PMID:21263134
- DPAGT1 (dolichyl-phosphate N-acetylglucosaminephosphotransferase 1): green, (biallelic; Myasthenic syndrome, congenital, 13, with tubular aggregates, 614750; Limb girdle congenital myasthenic) PMID:22742743 PMID:29356258
- CHRNE (cholinergic receptor nicotinic epsilon subunit): green, (both monoallelic and biallelic; Myasthenic syndrome, congenital, 4B, fast-channel, 616324; Myasthenic syndrome, congenital, 4C, associated with acetylcholine receptor deficiency, 608931) PMID:8755487 PMID:8957026
- SLC5A7 (solute carrier family 5 member 7): green, (biallelic; Myasthenic syndrome, congenital, 20, presynaptic, 617143; Hereditory motor neuropathy) PMID:27569547 PMID:29189923
- MUSK (muscle associated receptor tyrosine kinase): green, (biallelic; Myasthenic syndrome, congenital, 9, associated with acetylcholine receptor deficiency, 616325) PMID:15496425 PMID:19949040
- RPH3A (rabphilin 3A): red, (biallelic; Presynaptic congenital myasthenic syndrome with altered synaptic vesicle homeostasis) PMID:29441694
- UNC50 (unc-50 inner nuclear membrane RNA binding protein): amber, (biallelic; arthrogryposis multiplex congenita MONDO:0015168; congenital myasthenic syndrome MONDO:0018940) PMID:33820833 PMID:29016857
- PREPL (prolyl endopeptidase like): amber, (biallelic; congenital myasthenic syndrome with pre- and postsynaptic features and growth hormone deficiency; ?Myasthenic syndrome, congenital, 22, 616224) PMID:29483676 PMID:28726805
- CHD8 (chromodomain helicase DNA binding protein 8): red, (monoallelic; Complex neurodevelopmental disorder	MONDO:0100038) PMID:20301347 PMID:32267004
- SLC25A1 (solute carrier family 25 member 1): green, (biallelic; ?Myasthenic syndrome, congenital, 23, presynaptic; 618197) PMID:26870663 PMID:31527857
- UNC13A (unc-13 homolog A): red, (biallelic; microcephaly, cortical hyperexcitability, and fatal myasthenia; dyskinesia) PMID:19558619 PMID:27648472
- CHRNB1 (cholinergic receptor nicotinic beta 1 subunit): green, (both monoallelic and biallelic; Myasthenic syndrome, slow-channel congenital, 601462; Myasthenic syndrome, congenital, 2A, slow-channel, 616313) PMID:8872460 PMID:8651643
- LAMB2 (laminin subunit beta 2): red, (biallelic; Pierson syndrome, MIM# 609049; congenital myasthenic syndrome (CMS) associated with congenital nephrosis and ocular malformations) PMID:19251977
- CHRND (cholinergic receptor nicotinic delta subunit): green, (both monoallelic and biallelic; Myasthenic syndrome, congenital, 3B, fast-channel, MIM#616322; Myasthenic syndrome, congenital, 3C, associated with acetylcholine receptor deficiency, MIM#61632) PMID:16916845 PMID:11435464
- SYT2 (synaptotagmin 2): green, (both monoallelic and biallelic; Myasthenic syndrome, congenital, 7, presynaptic, MIM# 616040; Myasthenic syndrome, congenital, 7B, presynaptic, autosomal recessive MIM#619461) PMID:25192047 PMID:32776697
- TOR1AIP1 (torsin 1A interacting protein 1): amber, (biallelic; Congenital myasthenic syndrome)
- RAPSN (receptor associated protein of the synapse): green, (biallelic; Myasthenic syndrome, congenital, 11, associated with acetylcholine receptor deficiency, 616326; acute respiratory crises) PMID:11791205 PMID:14504330
- SCN4A (sodium voltage-gated channel alpha subunit 4): green, (biallelic; Myasthenic syndrome, congenital, 16, 614198) PMID:12766226 PMID:25707578
- SNAP25 (synaptosome associated protein 25): red, (monoallelic; ?Myasthenic syndrome, congenital, 18,  616330) PMID:25381298
- SLC18A3 (solute carrier family 18 member A3): green, (biallelic; ophthalmopleggia and apnea; Myasthenic syndrome, congenital, 21, presynaptic, 617239) PMID:27590285 PMID:20123977
- COL13A1 (collagen type XIII alpha 1 chain): green, (biallelic; Myasthenic syndrome, congenital, 19, 616720) PMID:31081514 PMID:28369367
- AGRN (agrin): green, (biallelic; Myasthenic syndrome, congenital, 8, with pre- and postsynaptic defects, 615120) PMID:19631309 PMID:22205389
- COLQ (collagen like tail subunit of asymmetric acetylcholinesterase): green, (biallelic; Myasthenic syndrome, congenital, 5, MIM# 603034; Congenital myasthenic syndrome with endplate acetylcholinesterase deficiency) PMID:9689136 PMID:9758617
- MACF1 (microtubule actin crosslinking factor 1): amber, (biallelic; Congenital myasthenic syndrome, MONDO:0018940, MACF1-related) PMID:37721175 PMID:30842214
- GFPT1 (glutamine--fructose-6-phosphate transaminase 1): green, (biallelic; Myasthenia, congenital, 12, with tubular aggregates, 610542; Limb-girdle congenital myasthenic syndrome) PMID:21310273 PMID:30635494
- CHAT (choline O-acetyltransferase): green, (biallelic; Congenital myasthenics syndrome associated with episodic apnea; Myasthenic syndrome, congenital, 6, presynaptic, 254210) PMID:11172068 PMID:12756141
